Disease: hypogonadotropic hypogonadism 20 with or without anosmia
Species: Caenorhabditis elegans
Database: Alliance of Genome Resources disease annotations
Description: A hypogonadotropic hypogonadism that has material basis in heterozygous mutation in the FGF17 gene on chromosome 8p21, sometimes in association with mutations in other genes.
Identifier: DOID:0090082
Synonyms: FGF17-related disorder; HH20
Parent terms: is a autosomal dominant disease; is a hypogonadotropic hypogonadism; is a Olfaction Disorders
Evidence codes: IEA electronic annotation

Associated genes (1):
- egl-17 (uncharacterized protein): implicated via orthology, IEA based on FGF17 (Hsa)
